Organism: Mus musculus
Source: miEAA, GO Annotations indirect mature

microRNAs (14):
- mmu-miR-1264-3p
- mmu-miR-126a-5p
- mmu-miR-17-5p
- mmu-miR-1912-3p
- mmu-miR-210-3p
- mmu-miR-344d-3p
- mmu-miR-344e-3p
- mmu-miR-3963
- mmu-miR-410-3p
- mmu-miR-425-5p
- mmu-miR-669a-3-3p
- mmu-miR-669a-3p
- mmu-miR-669o-3p
- mmu-miR-687

microRNA set: negative regulation of alpha-beta T cell differentiation (GO:0046639)
